GO term: L-cystine transport
Species: Pseudomonas aeruginosa PAO1
Database: Gene Ontology annotations
Description: The directed movement of L-cystine (also known as dicysteine) into, out of or within a cell, or between cells, by means of some agent such as a transporter or pore.
Identifier: GO:0015811
Parent terms: is a sulfur amino acid transport; is a neutral amino acid transport; is a L-amino acid transport; is a modified amino acid transport
Aspect: biological process
Evidence codes: IBA biological aspect of ancestor

Genes annotated directly (3):
- PA1258 (ABC transporter permease): involved in, IBA
- PA1257 (amino acid ABC transporter permease): involved in, IBA
- PA0313 (L-cysteine ABC transporter protein YecS): involved in, IBA
